Organism: Caenorhabditis elegans
Source: WormEnrichr library RNAi Phenotypes WormBase 2018
Set type: genes associated with a phenotype

Genes (24):
- cgh-1 (ATP-dependent RNA helicase cgh-1)
- cox-5B (COX5B-domain-containing protein)
- cyc-1 (Cytochrome c domain-containing protein)
- dapk-1 (Death-associated protein kinase dapk-1;non-specific serine/threonine protein kinase)
- dcr-1 (Death-promoting deoxyribonuclease)
- egl-18 (Putative transcription factor egl-18)
- elo-5 (Long chain fatty acid elongase 5)
- elt-2 (Transcription factor elt-2)
- ero-1 (Endoplasmic oxidoreductin;Endoplasmic reticulum oxidoreductin-1)
- gsk-3 (Glycogen synthase kinase-3)
- lag-1 (Suppressor of hairless protein homolog)
- let-711 (CCR4-NOT transcription complex subunit let-711)
- ndub-7 (NADH dehydrogenase)
- oac-39 (Acyl_transf_3 domain-containing protein;Nose resistant-to-fluoxetine protein N-terminal domain-containing protein)
- pal-1 (Homeobox protein pal-1)
- pcyt-2.1 (IstB_IS21 domain-containing protein;ethanolamine-phosphate cytidylyltransferase;uncharacterized protein)
- sel-1 (S5 DRBM domain-containing protein)
- smg-2 (Regulator of nonsense transcripts 1)
- smgl-1 (Neuroblastoma-amplified sequence)
- smgl-2 (ATP-dependent RNA helicase DHX34)
- spg-7 (AFG3-like protein spg-7)
- T02H6.11 (Cytochrome b-c1 complex subunit 7)
- tlf-1 (TATA box-binding protein-like 1)
- Y39G10AR.11 (TPR_MLP1_2 domain-containing protein)

Gene set: gene expression variant WBPhenotype:0000717
